gga-miR-1697
Gallus gallus, miRDB v6.0

Method: targets predicted by MirTarget, scored from 50 to 100; a score above 80 is most likely real

Predicted targets, score 80 to 90 (46):
ASXL3, TRIM2, RFX7, RBPJ, ANAPC10, FRAS1, STAM, RBFOX1, NEK5, C17orf78, TTBK2, ERGIC2, FOXO3, DAB1, DCDC2, NAB1, CNTN1, CALN1, ZDHHC17, DOK6, XRCC5, CCT5, AHI1, ROCK1, ARL11,
TMX4, GIN1, UBE2H, ZBTB21, FGF14, OMG, EIF5B, FRS2, KCNQ2, SMG7, ITGB8, YOD1, VPS13C, ELK3, CD83, WDFY4, VSNL1, THNSL1, CDH18, FLRT2, DCBLD2

Predicted targets, score 90 to 100 (10):
- CNTN3 (contactin 3)
- GID8 (GID complex subunit 8)
- GLCCI1 (glucocorticoid induced 1)
- NEIL3 (nei like DNA glycosylase 3)
- NPY6R (neuropeptide Y receptor Y6)
- NR5A2 (nuclear receptor subfamily 5 group A member 2)
- PDZD8 (PDZ domain containing 8)
- SGIP1 (SH3 domain GRB2 like endophilin interacting protein 1)
- SLC45A4 (solute carrier family 45 member 4)
- STX16 (syntaxin 16)

Transcript models since retired from RefSeq, score 80 or more (51):
XM_003640965, XM_004935297, XM_004935721, XM_004935722, XM_004945336, XM_004945338, XM_004945340, XM_004947099, XM_004947100, XM_004947102, XM_015274273, XM_015275946, XM_015277834, XM_015281400, XM_015282045, XM_015282047, XM_015282414, XM_015284169, XM_015284170, XM_015285272, XM_015286928, XM_015287939, XM_015290919, XM_015290922, XM_015290924,
XM_015290931, XM_015290932, XM_015290933, XM_015290934, XM_015290935, XM_015290936, XM_015291102, XM_015291103, XM_015291104, XM_015291105, XM_015291107, XM_015291110, XM_015291111, XM_015291112, XM_015294589, XM_015294593, XM_015294594, XM_015294595, XM_015296151, XM_015296635, XM_015296636, XM_015296637, XM_015296639, XM_015297072, XM_015299236,
XM_015301124
